Cell type: Progenitor cells, Brain
Species: Danio rerio
Database: singleCellBase
Papers: Emergence of Neuronal Diversity during Vertebrate Brain Development
Tissue: Brain

Markers, PMID 33068532 (7):
- id1 (inhibitor of DNA binding 1, HLH protein)
- mki67 (marker of proliferation Ki-67)
- fabp7a (fatty acid binding protein 7, brain, a)
- pcna (proliferating cell nuclear antigen)
- gfap (glial fibrillary acidic protein)
- her genes
- sox19a (SRY-box transcription factor 19a)
